# SMC1A

Organism: Homo sapiens
Source: miEAA, TransmiR Transcription factors precursor

microRNAs (747):
hsa-let-7a-2, hsa-let-7g, hsa-let-7i, hsa-mir-1-1, hsa-mir-100, hsa-mir-101-1, hsa-mir-101-2, hsa-mir-10392, hsa-mir-10396a, hsa-mir-10397, hsa-mir-10398, hsa-mir-10400, hsa-mir-105-1, hsa-mir-105-2, hsa-mir-10522, hsa-mir-10523, hsa-mir-10525, hsa-mir-10526, hsa-mir-10a, hsa-mir-11399, hsa-mir-11401, hsa-mir-1180, hsa-mir-1181, hsa-mir-1182, hsa-mir-1183,
hsa-mir-1184-1, hsa-mir-1184-2, hsa-mir-1184-3, hsa-mir-1185-1, hsa-mir-1199, hsa-mir-1200, hsa-mir-1204, hsa-mir-1205, hsa-mir-1206, hsa-mir-1207, hsa-mir-12114, hsa-mir-12118, hsa-mir-12122, hsa-mir-12123, hsa-mir-12124, hsa-mir-12133, hsa-mir-12136, hsa-mir-1224, hsa-mir-1225, hsa-mir-1226, hsa-mir-1227, hsa-mir-1228, hsa-mir-1229, hsa-mir-1233-2, hsa-mir-1234,
hsa-mir-1237, hsa-mir-1238, hsa-mir-1243, hsa-mir-1244-1, hsa-mir-1245a, hsa-mir-1245b, hsa-mir-1249, hsa-mir-1250, hsa-mir-1251, hsa-mir-1253, hsa-mir-1255b-2, hsa-mir-1256, hsa-mir-125b-1, hsa-mir-1260b, hsa-mir-1267, hsa-mir-1268a, hsa-mir-1273c, hsa-mir-1278, hsa-mir-128-1, hsa-mir-1284, hsa-mir-1285-1, hsa-mir-1286, hsa-mir-1287, hsa-mir-1288, hsa-mir-129-1,
hsa-mir-1290, hsa-mir-1293, hsa-mir-1294, hsa-mir-1296, hsa-mir-1301, hsa-mir-1302-1, hsa-mir-1302-10, hsa-mir-1302-11, hsa-mir-1302-2, hsa-mir-1302-3, hsa-mir-1302-5, hsa-mir-1303, hsa-mir-1306, hsa-mir-130a, hsa-mir-132, hsa-mir-1322, hsa-mir-1323, hsa-mir-133a-2, hsa-mir-135a-2, hsa-mir-135b, hsa-mir-137, hsa-mir-138-1, hsa-mir-139, hsa-mir-140, hsa-mir-145,
hsa-mir-1469, hsa-mir-146b, hsa-mir-147b, hsa-mir-148b, hsa-mir-150, hsa-mir-152, hsa-mir-153-1, hsa-mir-153-2, hsa-mir-1537, hsa-mir-1538, hsa-mir-155, hsa-mir-15a, hsa-mir-16-1, hsa-mir-17, hsa-mir-181a-2, hsa-mir-181b-2, hsa-mir-181c, hsa-mir-181d, hsa-mir-1825, hsa-mir-185, hsa-mir-187, hsa-mir-188, hsa-mir-18a, hsa-mir-1908, hsa-mir-1909,
hsa-mir-190a, hsa-mir-191, hsa-mir-1914, hsa-mir-1915, hsa-mir-192, hsa-mir-193a, hsa-mir-193b, hsa-mir-194-2, hsa-mir-195, hsa-mir-196a-1, hsa-mir-196a-2, hsa-mir-196b, hsa-mir-1976, hsa-mir-199a-1, hsa-mir-199a-2, hsa-mir-19a, hsa-mir-19b-1, hsa-mir-202, hsa-mir-203a, hsa-mir-203b, hsa-mir-2054, hsa-mir-20a, hsa-mir-21, hsa-mir-211, hsa-mir-2116,
hsa-mir-212, hsa-mir-214, hsa-mir-216a, hsa-mir-218-1, hsa-mir-218-2, hsa-mir-22, hsa-mir-2277, hsa-mir-2355, hsa-mir-2467, hsa-mir-2682, hsa-mir-26a-1, hsa-mir-26b, hsa-mir-28, hsa-mir-2861, hsa-mir-2909, hsa-mir-29b-2, hsa-mir-29c, hsa-mir-300, hsa-mir-3085, hsa-mir-31, hsa-mir-3115, hsa-mir-3116-2, hsa-mir-3120, hsa-mir-3122, hsa-mir-3124,
hsa-mir-3125, hsa-mir-3126, hsa-mir-3127, hsa-mir-3128, hsa-mir-3130-2, hsa-mir-3131, hsa-mir-3133, hsa-mir-3135a, hsa-mir-3137, hsa-mir-3141, hsa-mir-3146, hsa-mir-3148, hsa-mir-3150a, hsa-mir-3155a, hsa-mir-3155b, hsa-mir-3156-3, hsa-mir-3157, hsa-mir-3158-2, hsa-mir-3160-1, hsa-mir-3161, hsa-mir-3164, hsa-mir-3165, hsa-mir-3166, hsa-mir-3167, hsa-mir-3170,
hsa-mir-3175, hsa-mir-3177, hsa-mir-3179-1, hsa-mir-3179-2, hsa-mir-3179-3, hsa-mir-3180-1, hsa-mir-3180-2, hsa-mir-3180-5, hsa-mir-3182, hsa-mir-3183, hsa-mir-3185, hsa-mir-3188, hsa-mir-3189, hsa-mir-3190, hsa-mir-3191, hsa-mir-3193, hsa-mir-3194, hsa-mir-3196, hsa-mir-3197, hsa-mir-3200, hsa-mir-320b-2, hsa-mir-326, hsa-mir-330, hsa-mir-335, hsa-mir-338,
hsa-mir-339, hsa-mir-342, hsa-mir-345, hsa-mir-34a, hsa-mir-3529, hsa-mir-3610, hsa-mir-3613, hsa-mir-3614, hsa-mir-3615, hsa-mir-3618, hsa-mir-362, hsa-mir-3648-2, hsa-mir-3649, hsa-mir-3650, hsa-mir-3651, hsa-mir-3652, hsa-mir-3658, hsa-mir-3659, hsa-mir-365a, hsa-mir-3661, hsa-mir-3662, hsa-mir-3663, hsa-mir-3666, hsa-mir-3670-1, hsa-mir-3670-2,
hsa-mir-3671, hsa-mir-3675, hsa-mir-3678, hsa-mir-3684, hsa-mir-3686, hsa-mir-3688-2, hsa-mir-369, hsa-mir-370, hsa-mir-3714, hsa-mir-375, hsa-mir-376a-1, hsa-mir-376a-2, hsa-mir-376b, hsa-mir-376c, hsa-mir-378d-2, hsa-mir-378h, hsa-mir-378i, hsa-mir-383, hsa-mir-3908, hsa-mir-3913-1, hsa-mir-3919, hsa-mir-3921, hsa-mir-3922, hsa-mir-3925, hsa-mir-3929,
hsa-mir-3935, hsa-mir-3936, hsa-mir-3937, hsa-mir-3939, hsa-mir-3940, hsa-mir-3942, hsa-mir-3943, hsa-mir-3960, hsa-mir-3972, hsa-mir-3973, hsa-mir-409, hsa-mir-410, hsa-mir-412, hsa-mir-425, hsa-mir-4251, hsa-mir-4254, hsa-mir-4256, hsa-mir-4257, hsa-mir-4259, hsa-mir-4260, hsa-mir-4263, hsa-mir-4266, hsa-mir-4267, hsa-mir-4270, hsa-mir-4274,
hsa-mir-4280, hsa-mir-4287, hsa-mir-4296, hsa-mir-4301, hsa-mir-4307, hsa-mir-4310, hsa-mir-4314, hsa-mir-4315-1, hsa-mir-4315-2, hsa-mir-4316, hsa-mir-4320, hsa-mir-4323, hsa-mir-4324, hsa-mir-4326, hsa-mir-4420, hsa-mir-4421, hsa-mir-4422, hsa-mir-4424, hsa-mir-4428, hsa-mir-4434, hsa-mir-4435-1, hsa-mir-4435-2, hsa-mir-4436b-1, hsa-mir-4440, hsa-mir-4441,
hsa-mir-4443, hsa-mir-4444-1, hsa-mir-4447, hsa-mir-4448, hsa-mir-4450, hsa-mir-4451, hsa-mir-4452, hsa-mir-4457, hsa-mir-4467, hsa-mir-4470, hsa-mir-4473, hsa-mir-4474, hsa-mir-4476, hsa-mir-4477b, hsa-mir-4478, hsa-mir-4481, hsa-mir-4483, hsa-mir-4485, hsa-mir-4489, hsa-mir-4492, hsa-mir-449a, hsa-mir-449b, hsa-mir-449c, hsa-mir-4500, hsa-mir-4504,
hsa-mir-4505, hsa-mir-4506, hsa-mir-4512, hsa-mir-4515, hsa-mir-4519, hsa-mir-4520-1, hsa-mir-4520-2, hsa-mir-4521, hsa-mir-4522, hsa-mir-4525, hsa-mir-4526, hsa-mir-4527, hsa-mir-4528, hsa-mir-4530, hsa-mir-4531, hsa-mir-4534, hsa-mir-4535, hsa-mir-455, hsa-mir-4635, hsa-mir-4637, hsa-mir-4638, hsa-mir-4639, hsa-mir-4640, hsa-mir-4642, hsa-mir-4644,
hsa-mir-4647, hsa-mir-4648, hsa-mir-4651, hsa-mir-4652, hsa-mir-4654, hsa-mir-4655, hsa-mir-4656, hsa-mir-4660, hsa-mir-4663, hsa-mir-4664, hsa-mir-4666a, hsa-mir-4666b, hsa-mir-4667, hsa-mir-4668, hsa-mir-4669, hsa-mir-4671, hsa-mir-4672, hsa-mir-4673, hsa-mir-4674, hsa-mir-4677, hsa-mir-4680, hsa-mir-4681, hsa-mir-4683, hsa-mir-4687, hsa-mir-4688,
hsa-mir-4691, hsa-mir-4695, hsa-mir-4697, hsa-mir-4698, hsa-mir-4703, hsa-mir-4706, hsa-mir-4712, hsa-mir-4714, hsa-mir-4715, hsa-mir-4721, hsa-mir-4722, hsa-mir-4723, hsa-mir-4724, hsa-mir-4727, hsa-mir-4728, hsa-mir-4729, hsa-mir-4731, hsa-mir-4739, hsa-mir-4740, hsa-mir-4741, hsa-mir-4748, hsa-mir-4756, hsa-mir-4758, hsa-mir-4761, hsa-mir-4764,
hsa-mir-4768, hsa-mir-4769, hsa-mir-4771-2, hsa-mir-4782, hsa-mir-4783, hsa-mir-4784, hsa-mir-4785, hsa-mir-4787, hsa-mir-4796, hsa-mir-4798, hsa-mir-4802, hsa-mir-4804, hsa-mir-483, hsa-mir-484, hsa-mir-489, hsa-mir-497, hsa-mir-498, hsa-mir-499a, hsa-mir-5004, hsa-mir-5006, hsa-mir-5008, hsa-mir-5009, hsa-mir-500a, hsa-mir-500b, hsa-mir-501,
hsa-mir-5010, hsa-mir-504, hsa-mir-508, hsa-mir-5088, hsa-mir-5090, hsa-mir-5091, hsa-mir-5092, hsa-mir-5094, hsa-mir-511, hsa-mir-5187, hsa-mir-5188, hsa-mir-5190, hsa-mir-520e, hsa-mir-521-1, hsa-mir-522, hsa-mir-532, hsa-mir-541, hsa-mir-544b, hsa-mir-548a-1, hsa-mir-548aa-2, hsa-mir-548ac, hsa-mir-548ah, hsa-mir-548aq, hsa-mir-548at, hsa-mir-548ay,
hsa-mir-548b, hsa-mir-548d-1, hsa-mir-548d-2, hsa-mir-548e, hsa-mir-548f-1, hsa-mir-548g, hsa-mir-548h-5, hsa-mir-548k, hsa-mir-548n, hsa-mir-548o-2, hsa-mir-548s, hsa-mir-548t, hsa-mir-548u, hsa-mir-548v, hsa-mir-548x, hsa-mir-548x-2, hsa-mir-550a-1, hsa-mir-550a-3, hsa-mir-551a, hsa-mir-551b, hsa-mir-556, hsa-mir-5571, hsa-mir-5572, hsa-mir-5581, hsa-mir-5584,
hsa-mir-559, hsa-mir-5590, hsa-mir-561, hsa-mir-567, hsa-mir-568, hsa-mir-5680, hsa-mir-5684, hsa-mir-5687, hsa-mir-5689, hsa-mir-569, hsa-mir-5690, hsa-mir-5691, hsa-mir-5692b, hsa-mir-5692c-2, hsa-mir-5695, hsa-mir-5697, hsa-mir-5700, hsa-mir-5702, hsa-mir-5703, hsa-mir-5704, hsa-mir-5707, hsa-mir-5708, hsa-mir-575, hsa-mir-576, hsa-mir-578,
hsa-mir-5787, hsa-mir-581, hsa-mir-583, hsa-mir-585, hsa-mir-586, hsa-mir-590, hsa-mir-592, hsa-mir-595, hsa-mir-596, hsa-mir-598, hsa-mir-601, hsa-mir-603, hsa-mir-604, hsa-mir-6068, hsa-mir-607, hsa-mir-6070, hsa-mir-6075, hsa-mir-6079, hsa-mir-608, hsa-mir-6080, hsa-mir-6084, hsa-mir-6090, hsa-mir-611, hsa-mir-612, hsa-mir-6125,
hsa-mir-6129, hsa-mir-614, hsa-mir-615, hsa-mir-6165, hsa-mir-617, hsa-mir-619, hsa-mir-620, hsa-mir-621, hsa-mir-625, hsa-mir-626, hsa-mir-628, hsa-mir-634, hsa-mir-636, hsa-mir-638, hsa-mir-642b, hsa-mir-646, hsa-mir-647, hsa-mir-648, hsa-mir-6499, hsa-mir-6500, hsa-mir-6504, hsa-mir-6505, hsa-mir-6506, hsa-mir-6508, hsa-mir-6511a-1,
hsa-mir-6511b-1, hsa-mir-6511b-2, hsa-mir-6513, hsa-mir-6514, hsa-mir-6516, hsa-mir-6529, hsa-mir-653, hsa-mir-654, hsa-mir-656, hsa-mir-657, hsa-mir-661, hsa-mir-663a, hsa-mir-6716, hsa-mir-6730, hsa-mir-6731, hsa-mir-6732, hsa-mir-6734, hsa-mir-6739, hsa-mir-6740, hsa-mir-6745, hsa-mir-6748, hsa-mir-675, hsa-mir-6750, hsa-mir-6756, hsa-mir-6757,
hsa-mir-6759, hsa-mir-6760, hsa-mir-6767, hsa-mir-6769a, hsa-mir-6769b, hsa-mir-6770-1, hsa-mir-6771, hsa-mir-6772, hsa-mir-6773, hsa-mir-6774, hsa-mir-6775, hsa-mir-6779, hsa-mir-6781, hsa-mir-6782, hsa-mir-6783, hsa-mir-6784, hsa-mir-6787, hsa-mir-6789, hsa-mir-6791, hsa-mir-6793, hsa-mir-6794, hsa-mir-6797, hsa-mir-6798, hsa-mir-6802, hsa-mir-6803,
hsa-mir-6804, hsa-mir-6805, hsa-mir-6806, hsa-mir-6808, hsa-mir-6809, hsa-mir-6811, hsa-mir-6813, hsa-mir-6814, hsa-mir-6815, hsa-mir-6817, hsa-mir-6818, hsa-mir-6819, hsa-mir-6820, hsa-mir-6821, hsa-mir-6823, hsa-mir-6824, hsa-mir-6825, hsa-mir-6826, hsa-mir-6827, hsa-mir-6828, hsa-mir-6829, hsa-mir-6835, hsa-mir-6837, hsa-mir-6838, hsa-mir-6840,
hsa-mir-6842, hsa-mir-6843, hsa-mir-6844, hsa-mir-6845, hsa-mir-6848, hsa-mir-6849, hsa-mir-6852, hsa-mir-6859-1, hsa-mir-6859-3, hsa-mir-6859-4, hsa-mir-6860, hsa-mir-6862-1, hsa-mir-6862-2, hsa-mir-6864, hsa-mir-6865, hsa-mir-6866, hsa-mir-6867, hsa-mir-6870, hsa-mir-6871, hsa-mir-6872, hsa-mir-6874, hsa-mir-6875, hsa-mir-6876, hsa-mir-6877, hsa-mir-6878,
hsa-mir-6879, hsa-mir-6880, hsa-mir-6881, hsa-mir-6882, hsa-mir-6884, hsa-mir-6887, hsa-mir-6888, hsa-mir-6889, hsa-mir-6892, hsa-mir-6893, hsa-mir-7-3, hsa-mir-7109, hsa-mir-711, hsa-mir-7111, hsa-mir-7113, hsa-mir-7151, hsa-mir-7152, hsa-mir-7153, hsa-mir-7155, hsa-mir-7157, hsa-mir-7161, hsa-mir-759, hsa-mir-760, hsa-mir-762, hsa-mir-767,
hsa-mir-769, hsa-mir-770, hsa-mir-7705, hsa-mir-7843, hsa-mir-7844, hsa-mir-7845, hsa-mir-7847, hsa-mir-7853, hsa-mir-7855, hsa-mir-7974, hsa-mir-7976, hsa-mir-7977, hsa-mir-7978, hsa-mir-8055, hsa-mir-8057, hsa-mir-8058, hsa-mir-8063, hsa-mir-8067, hsa-mir-8070, hsa-mir-8072, hsa-mir-8075, hsa-mir-8077, hsa-mir-8082, hsa-mir-8083, hsa-mir-8085,
hsa-mir-8086, hsa-mir-8089, hsa-mir-8485, hsa-mir-873, hsa-mir-874, hsa-mir-876, hsa-mir-9-1, hsa-mir-9-2, hsa-mir-9-3, hsa-mir-922, hsa-mir-92a-1, hsa-mir-92b, hsa-mir-934, hsa-mir-938, hsa-mir-939, hsa-mir-942, hsa-mir-9898, hsa-mir-9899, hsa-mir-9900, hsa-mir-9902-1, hsa-mir-9902-2, hsa-mir-9986
